Organism: Homo sapiens
Source: Harmonizome dataset DisGeNET Gene-Disease Associations
Set type: disease
Association: gene-disease associations curated from genetic association studies
Measurement: genetic association by data aggregation from genome-wide association and other genetic association studies

Genes (47):
- ALX1 (ALX homeobox 1)
- BBS7 (Bardet-Biedl syndrome 7)
- BHMT (betaine--homocysteine S-methyltransferase)
- CCL2 (C-C motif chemokine ligand 2)
- CECR2 (CECR2 histone acetyl-lysine reader)
- CITED2 (Cbp/p300 interacting transactivator with ED-rich tail 2)
- CSF2 (colony stimulating factor 2)
- CYP1A2 (cytochrome P450 family 1 subfamily A member 2)
- FOLR1 (folate receptor alpha)
- FOLR2 (folate receptor beta)
- FUZ (fuzzy planar cell polarity protein)
- GHRL (ghrelin and obestatin prepropeptide)
- GLI3 (GLI family zinc finger 3)
- GRHL2 (grainyhead like transcription factor 2)
- GRHL3 (grainyhead like transcription factor 3)
- GTF2I (general transcription factor IIi)
- HECTD1 (HECT domain E3 ubiquitin protein ligase 1)
- HSPA1A (heat shock protein family A (Hsp70) member 1A)
- HSPG2 (heparan sulfate proteoglycan 2)
- IFNG (interferon gamma)
- IFT88 (intraflagellar transport 88)
- INS (insulin)
- IRF6 (interferon regulatory factor 6)
- KAT2A (lysine acetyltransferase 2A)
- KDM2B (lysine demethylase 2B)
- MTHFD1 (methylenetetrahydrofolate dehydrogenase, cyclohydrolase and formyltetrahydrofolate synthetase 1)
- MTHFR (methylenetetrahydrofolate reductase)
- MYO10 (myosin X)
- NAT2 (N-acetyltransferase 2)
- NPY1R (neuropeptide Y receptor Y1)
- PAX3 (paired box 3)
- PGAP2 (post-GPI attachment to proteins 2)
- PRSS8 (serine protease 8)
- PYY (peptide YY)
- RAB11FIP3 (RAB11 family interacting protein 3)
- RRM1 (ribonucleotide reductase catalytic subunit M1)
- SCARB1 (scavenger receptor class B member 1)
- SELENOH (selenoprotein H)
- SKI (SKI proto-oncogene)
- SPINT2 (serine peptidase inhibitor, Kunitz type 2)
- TBXT (T-box transcription factor T)
- TP53 (tumor protein p53)
- TRAF4 (TNF receptor associated factor 4)
- VANGL1 (VANGL planar cell polarity protein 1)
- VANGL2 (VANGL planar cell polarity protein 2)
- ZIC2 (Zic family zinc finger 2)
- ZIC5 (Zic family zinc finger 5)

Gene set: Exencephaly
neurocranial defects resulting in exposure or extrusion of the brain (Mammalian Phenotype Ontology, MP_0000914)
Link: https://www.disgenet.org/browser/0/1/0/C0266453
